# increased foot pad pigmentation

Organism: Mus musculus
Source: Mouse Genome Informatics, Mammalian Phenotype annotations of single-gene genotypes

darker color of the foot pads due to excess pigment

Genes whose perturbation gives this phenotype (34):
- Dfp2 (dark foot pads 2): Dfp2/Dfp2<+> PMID:10932191
- Dkf: Dkf/Dkf<+>
- Egfr (epidermal growth factor receptor): Egfr<Mhdadsk5>/Egfr<Mhdadsk5> PMID:12533510; Egfr<Mhdadsk5>/Egfr<+> PMID:12533510
- Gena100: Gena100/Gena100<+>
- Gena176: Gena176/Gena176<+>
- Gna11 (guanine nucleotide binding protein, alpha 11): Gna11<Mhdadsk7>/Gna11<+> PMID:12533510; Gna11<Mhdadsk7>/Gna11<Mhdadsk7> PMID:12533510
- Gnaq (guanine nucleotide binding protein, alpha q polypeptide): Gnaq<Mhdadsk1>/Gnaq<+> PMID:12533510; Gnaq<Mhdadsk10>/Gnaq<+> PMID:12533510; Gnaq<Mhdadsk1>/Gnaq<Mhdadsk1> PMID:12533510; 2 more
- Krt2 (keratin 2): Krt2<Mhdadsk2>/Krt2<Mhdadsk2> PMID:12533510; Krt2<Mhdadsk2>/Krt2<+> PMID:12533510
- Krt76 (keratin 76): Krt76<tm1a(KOMP)Wtsi>/Krt76<tm1a(KOMP)Wtsi> PMID:24721909
- Mdm2 (MDM2 proto-oncogene): Mdm2<tm1Glo>/Mdm2<+> PMID:21674502
- Mdm4 (MDM4 regulator of p53): Mdm4<tm1Glo>/Mdm4<+> PMID:21674502
- Mhdadsk6: Mhdadsk6/Mhdadsk6<+> PMID:12533510
- Mhdadsk8: Mhdadsk8/Mhdadsk8<+> PMID:12533510
- Mut495: Mut495/Mut495<+>
- Mysm1 (myb-like, SWIRM and MPN domains 1): Mysm1<tm1a(KOMP)Wtsi>/Mysm1<tm1a(KOMP)Wtsi> PMID:25340873
- Nf1 (neurofibromin 1): Nf1<Mhdadsk9>/Nf1<+> PMID:12533510
- Rad50 (RAD50 double strand break repair protein): Rad50<tm4.1Jpt>/Rad50<+> PMID:24532689
- Rgsc150: Rgsc150/Rgsc150<+>
- Rgsc183: Rgsc183/Rgsc183<+>
- Rgsc194: Rgsc194/Rgsc194<+>
- Rgsc207: Rgsc207/Rgsc207<+>
- Rgsc372: Rgsc372/Rgsc372<+>
- Rgsc45: Rgsc45/Rgsc45<+>
- Rgsc515: Rgsc515/Rgsc515<+>
- Rgsc526: Rgsc526/Rgsc526<+>
- Rgsc63: Rgsc63/Rgsc63<+>
- Rgsc715: Rgsc715/Rgsc715<+>
- Rpl27a (ribosomal protein L27A): Rpl27a<Sfa>/Rpl27a<+> PMID:21674502
- Rps12 (ribosomal protein S12): Rps12<em1.1Nbakr>/Rps12<+> PMID:37272618
- Rps19 (ribosomal protein S19): Rps19<Mhdadsk3>/Rps19<+> PMID:18641651
- Rps20 (ribosomal protein S20): Rps20<Mhdadsk4>/Rps20<+> PMID:18641651
- Skc39: Skc39/Skc39<+>
- Trp53 (transformation related protein 53): Trp53<tm1.1Tldo>/Trp53<+> PMID:23770245; Trp53<tm1.1Tldo>/Trp53<tm1.1Tldo> PMID:23770245
- Vangl1 (VANGL planar cell polarity 1): Vangl1<tm1e(KOMP)Wtsi>/Vangl1<tm1e(KOMP)Wtsi> PMID:25340873

Identifier: MP:0000575
Synonyms: dark foot pads; foot pad hyperpigmentation
Parent terms: is a abnormal foot pad morphology; is a increased foot pigmentation
